visceral muscle development
Danio rerio, ZFIN single-gene phenotypes, by affected structure or process

The process whose specific outcome is the progression of the visceral muscle over time, from its formation to the mature structure.

Identifier: GO:0007522
Parent terms: is a muscle organ development
Aspect: biological process

Genes whose perturbation gives this phenotype (1):
- ttn.2 (titin, tandem duplicate 2): (disrupted) ttn.2<uw3/uw3> (AB) ZDB-PUB-091023-70
